Set: alcoholic pancreatitis
Species: Homo sapiens
Database: Harmonizome dataset DISEASES Text-mining Gene-Disease Association Evidence Scores
Set type: disease
Association: gene-disease associations from automated text-mining of biomedical literature
Measurement: association by text-mining

Genes (65):
SPINK1, PRSS1, CCK, ADH1B, ADH4, ALDH2, STXBP3, CYP2E1, TMPRSS15, STX4, CTSB, CFTR, VAMP8, PRSS3, CELA1, CELA3B, ADH1A, STX3, CEL, REG3A, XDH, CPB1, CRYZ, GAST, LAMP2,
GCG, NDUFA5, ALPG, ALPP, ALPL, ALLC, HSPE1, REG1A, INS, SNTG1, GGT1, XBP1, TOB1, LPL, CRP, ACOT7, GSTM1, SNAP23, USF2, CAT, NSF, GGT2P, GP2, HSD17B6, PTH1R,
CCKAR, GOT1, GOT2, HLA-A, SOD2, GSTT4, GSTT1, CHI3L1, P4HB, PENK, DECR1, SST, NOX1, GSTP1, UGT1A7
